Organism: Danio rerio
Source: FishEnrichr library GO Biological Process 2018
Set type: genes annotated to a Gene Ontology biological process

Genes (33):
- abraa (actin binding Rho activating protein a)
- abrab (actin binding Rho activating protein b)
- epoa (erythropoietin a)
- epob (erythropoietin b)
- f2r (coagulation factor II thrombin receptor)
- f2r2.1 (coagulation factor II thrombin receptor 2.1)
- f2rl1.1 (F2R like trypsin receptor 1, tandem duplicate 1)
- gpr17 (G protein-coupled receptor 17)
- gpr174 (G protein-coupled receptor 174)
- gpr18 (G protein-coupled receptor 18)
- gpr184 (G protein-coupled receptor 184)
- gpr20 (G protein-coupled receptor 20)
- gpr35
- gpr4 (G protein-coupled receptor 4)
- gpr55a (G protein-coupled receptor 55a)
- gpr65 (G protein-coupled receptor 65)
- LOC100329768 (G protein-coupled receptor 20)
- LOC100333265 (proteinase-activated receptor 3)
- LOC101882856
- lpar4 (lysophosphatidic acid receptor 4)
- lpar5b (lysophosphatidic acid receptor 5b)
- lpar6a (lysophosphatidic acid receptor 6a)
- lpar6b (lysophosphatidic acid receptor 6b)
- p2ry10 (P2Y receptor family member 10)
- p2ry8 (P2Y receptor family member 8)
- robo4 (roundabout, axon guidance receptor, homolog 4 (Drosophila))
- shoc2 (SHOC2 leucine rich repeat scaffold protein)
- si:ch211-132e22
- si:ch211-132p1
- si:dkey-163m14
- si:dkey-29b11
- si:dkey-96n2
- tm4sf21b (transmembrane 4 L six family member 21b)

Gene list: positive regulation of Ras protein signal transduction (GO:0046579)
